Organism: Gallus gallus
Source: Gene Ontology annotations
Aspect: biological process
Evidence codes: IBA biological aspect of ancestor; IEA electronic annotation; ISS sequence or structural similarity

Genes annotated directly (4):
- MOB4 (MOB family member 4, phocein): involved in, ISS
- SLMAP (sarcolemma associated protein): involved in, IBA
- STRIP2 (striatin interacting protein 2): involved in, IBA
- PPP2CB (protein phosphatase 2 catalytic subunit beta): involved in, ISS

Genes annotated directly: involved in, IEA (14):
CIT, LOC107051250, MAPK14, MARK3, PPP2CA, SHANK2, SIKE1, SIRT1, SRC, VGLL4, WWC1, WWC2, WWC3, YAP1

Genes annotated directly: involved in, IBA; IEA (4):
DLG5, STRIP1, WTIP, LIMD1

GO term: negative regulation of hippo signaling
Any process that stops, prevents, or reduces the frequency, rate or extent of hippo signaling.
Identifier: GO:0035331
Synonyms: negative regulation of hippo signaling pathway
Parent terms: is a regulation of hippo signaling; is a negative regulation of intracellular signal transduction
Regulates: negatively regulates hippo signaling
